Organism: Gallus gallus
Source: Gene Ontology annotations
Aspect: biological process
Evidence codes: IEA electronic annotation

Genes annotated directly (2):
- A0A8V0XX09: involved in, IEA
- SMOC2 (SPARC related modular calcium binding 2): involved in, IEA

GO term: positive regulation of vascular wound healing
Any process that increases the rate, frequency, or extent of blood vessel formation when new vessels emerge from the proliferation of pre-existing blood vessels and contribute to the series of events that restore integrity to damaged vasculature.
Identifier: GO:0035470
Parent terms: is a positive regulation of angiogenesis; is a regulation of vascular wound healing; is a positive regulation of wound healing
Regulates: positively regulates vascular wound healing
